GO term: regulation of neurotrophin TRK receptor signaling pathway
Species: Homo sapiens
Database: Gene Ontology annotations
Description: Any process that modulates the frequency, rate or extent of the neurotrophin TRK receptor signaling pathway.
Identifier: GO:0051386
Synonyms: regulation of nerve growth factor receptor signalling pathway; regulation of NGF receptor signaling pathway; regulation of NGF receptor signalling pathway
Parent terms: is a regulation of signal transduction; is a regulation of cellular response to growth factor stimulus
Regulates: regulates neurotrophin TRK receptor signaling pathway
Child terms with annotated genes: negative regulation of neurotrophin TRK receptor signaling pathway (2); positive regulation of neurotrophin TRK receptor signaling pathway (4)
Aspect: biological process
Evidence codes: IEA electronic annotation; IMP mutant phenotype; ISS sequence or structural similarity

Genes annotated directly (2):
- DOK5 (docking protein 5): acts upstream of or within, IMP PMID:23954828
- ZDHHC17 (zDHHC palmitoyltransferase 17): involved in, ISS; IEA

Further genes annotated to more specific terms (6):
AGT AGTR2 CYFIP1 CYFIP2 TMEM108 WASF1
